CHD2 (chromodomain helicase DNA binding protein 2)
Homo sapiens, ChIP-Atlas target genes

Method: ChIP-seq peaks within 1 kb of the transcription start site, averaged over public experiments; at most 1,000 genes are listed

Genes ranked by mean peak score (1000):
ECHS1 UHRF2 COQ9 CIAPIN1 RFC5 MAP2K2 NAA35 FAM135A SLC15A4 TIPIN SUPT5H TTC23 LRRC28 TAOK1 NCAPG DBR1 PURA COPB2 XPC LSM3 SMIM10L1 PRH1-TAS2R14 TMEM209 SKA3 MRPL57
TAS1R1 NOL9 SCAMP5 BTBD10 RPL17-C18orf32 RPL17 ZBED11 COASY LAMP1 GPATCH3 PUF60 AKAP11 NCOA4 ERGIC2 GMPPA CUL3 FSIP1 TMCO1 DRC4 SEC62 MMS22L CCNC RPS6 SLC25A4 MARCHF7
SHPRH PRDX1 PTPN4 ETFA IKZF5 ACADSB CHUK ARF3 DENR SRP19 DHX37 QRICH1 STXBP4 COX11 GLCE NOL11 STYXL1 WDR73 FASTKD2 CHAF1A NRBF2 TUBGCP5 ANKFY1 AKAP1 UBR3
HSPH1 MAD1L1 RNPC3 PXMP2 POLE NOP14 GRK4 C6orf89 ZNF286A SMG5 HERC1 RPS28 NDUFA7 MAK16 CDC5L DCTN2 SIPA1L1 HASPIN GRWD1 RPS15 ATF2 SPDL1 EIF5 SLC35B4 PSMD5
KIN ATP5F1C MAP3K7 SPAG16 FAM76A TGOLN2 MED1 HSBP1 ZNF346 MICOS10-NBL1 MICOS10 PBLD HNRNPH3 RAB33B NANP CCDC77 VDAC3 STRIP1 WDR27 C6orf120 C5orf24 DNAJC27 C1orf74 ZZZ3 LTV1
RPL10A MICU2 ZCCHC14 CFAP70 RPL12 LRSAM1 EHD1 CDC20 CAND1 HSPA4 CEP350 RPL7A MED22 MRPS7 GGA3 CCT8 DARS1 PDRG1 RC3H2 GPBP1 LIN7C ZNF317 ADAT1 POLDIP3 TMEM18
MATR3 EFHC1 SRCAP LOC730183 POP7 ASXL1 EIF4A3 MAPK14 AGA KIAA1191 SUGP1 MAU2 CD2AP RPL27A NFYC JOSD2 ERICH6 SLC12A2 IREB2 THAP1 CDK12 ERCC6L2 CHURC1-FNTB CHURC1 AGBL3
SAXO1 RRAGA SLC25A11 RNF167 PSMB2 RBM26 ZYG11A TMEM245 LUC7L2 ZFC3H1 THAP2 VMAC NDUFA11 USP54 ATF7-NPFF ATF7 PPM1G GDI2 TRAPPC2 OFD1 METTL16 WDR6 BZW1 CCNT1 SEPTIN7
RPS7 FOXO3B SLC39A9 ERH RPL26 DDHD2 SPRTN EXOC8 PPP4R3B PHF12 ZNF420 THADA SLC39A7 RXRB SMC4 IFT80 SMNDC1 ANKRD13C NPTN IFRD1 TAB3 MBTPS1 NSUN3 DHFR2 VMP1
PTRH2 RPS19 POLR2E MRPS18C HELQ KBTBD6 MPC2 DCAF6 DNTTIP2 SEC63 ZFP91 LPXN USP47 COX7B PPP1R42 SRSF10 AHCTF1 ASH2L SF1 ETF1 CNPY2 ICMT ABI1 SMARCA5 INTS9
HMBOX1 CCNJ AGL MFSD8 ABHD18 RPS15A TMEM183A DSE IMP3 TSPYL1 ZNF566 SNX5 MGME1 CNP BANP ZNF414 DNAJA3 PIGW MYO19 WDR77 ATP5PB SEC22C NKTR RCC1 YIPF3
POLR1C INTS13 FGFR1OP2 SVIP TADA3 ARPC4-TTLL3 ARPC4 ZNF582 MAP10 ZNF136 NKRF MAGOHB YY1 TMEM127 CIAO1 UBE2D2 ASPH RFC3 RPS11 CREBZF NAA38 CYB5D1 GORASP2 MYEF2 MOB1A
CTXN2 BUB1B INKA2 DDX20 BCAS3 LIN37 ERLIN2 NOP16 HIGD2A CSDE1 GRB2 PSMD2 PDPR NANS ZBTB2 NPRL3 NMRAL1 HMOX2 CLPTM1 PARPBP NUP37 RELCH PIGN YOD1 PFKFB2
DMXL1 SNRPC AURKAIP1 SLU7 MTF2 CUL5 RBM15 PIH1D1 LSM8 ANAPC4 RPS3A SRRT PPP1R12A PPP1R2 ADISSP SAP18 SLC25A26 POLR2B NOA1 GID8 DIDO1 PTGR2 RBPJ ABCC10 FUBP1
DNAJB4 LSM14A ZMYM3 DZIP3 CIP2A RAMAC PHB1 STK38L TSPYL4 SMARCAL1 TTC32 TRIM37 UBE2D3 CLP1 RAPGEF6 MTRF1L EXOSC10 SPC25 MRPS14 PCMTD1 NBPF11 RMI1 HNRNPK VIPAS39 AHSA1
PMF1-BGLAP PMF1 TTC14 RICTOR TEX9 COPS3 CYB561D1 PAFAH2 PPIL3 NIF3L1 IFT74 ZNF850 ZNF559-ZNF177 ZNF559 TAB2 RPS2 FOXJ3 BCLAF1 WASHC4 RPL23A CENPB CDC25B MRPS18B GGH DRG1
ITGB1BP1 CPSF3 NUDT2 KIF24 SIRT5 NBPF12 TAF1D BKGD SSR4 IDH3G SUV39H1 TFRC RSL24D1 SPATA33 NPM1 SBNO1 CHIC2 MRPL12 ATP5MC1 SREK1 UPF3B ATAD3A GPR19 ZNF614 KAZALD1
RPL23 NSRP1 PAXBP1 DFFA KMT2D USP39 CTNNB1 DDX19A CCNG1 TZMP1 RPP38 ACCS CENPC IFT46 GGNBP2 PIK3R2 PTPN1 SMARCD2 KBTBD7 MTMR8 INO80 SMC1A RIBC1 MRTFB WDR59
ATF4 MTFR1L ZNF790 ZNF345 USP53 SETDB2 CAB39L SNRPG FDPS PRPF4 CDC26 FUS TMEM107 TOB2 HSPA12A ENO4 NFATC3 TRA2A ZBTB25 ZBTB1 ZWILCH RPL4 SNRNP70 MYSM1 SCAMP3
PPOX FKBPL CCDC88A ASNSD1 ASDURF PDE12 HERPUD2 NOC3L MRE11 ANKRD49 ADNP RIC8B GGA1 CLTC WDR44 SMDT1 CHD8 SMC5 CALM1 SMG7 EIF4A2 TXNL1 TROAP METTL2B MAFF
RAB1B PTGES3 EIF1AD BANF1 SENP7 SUGT1 ZNG1E PIBF1 DIS3 ZC3H6 ZNG1C TCTN1 TBC1D5 FZD6 ZNF219 ARHGAP35 CCNL1 SP2 MTHFD1 H2AC19 H2AC18 ATXN2L NSDHL CETN2 ZNG1F
PNN CCNH TSC1 GFI1B HEXIM2 ARHGEF12 HDAC6 ANKRD54 KMT5B KPNA2 NUDT5 CDC123 ZNF512B CAMK2D SPATC1L WTAP SOD2 SCAMP4 ADAT3 ZFP30 FADD NAA60 RPGRIP1L FTO RPL24
MOB1B SLC25A28 FANCC SRSF5 TCF3 RALBP1 CLPB EIF2AK2 PRDX4 ZSWIM3 ACOT8 AP4E1 PPP1CC NMD3 KIF18B TARDBP CALM2 PABIR1 TDRKH SETD5 ETV5 CACYBP PHF5A ACO2 ADSS2
ZKSCAN2 PACS2 BRF1 HDAC10 CCT5 ATPSCKMT TMEM160 SEC61A1 KPNB1 FAM50B PRKDC MCM4 HSP90AB1 PEBP1 MEF2A CIC SAR1A UPF3A SLC41A3 RBM4B CCAR2 NSUN7 THAP7 NUDT19 PTPMT1
CELF1 EMD THTPA SUCLG1 CNNM2 SPMAP2L KDM5A NUCLEOLIN CD320 UBB RAB5B SAMD8 TXNDC9 EIF5B HBP1 LRCH4 FBXO24 COQ3 DNM2 ATAD2 NKAP CDIN1 PDS5A CHST7 HELLS
CFAP20 OSBP LARS1 IST1 WRNIP1 SLC25A25 NAIF1 CHERP GSTO2 FBH1 ANKRD16 HIBCH DDX42 CCDC47 CETN3 UMAD1 NDUFB6 SMC1B RIBC2 GNB2 NLK VRK1 DDX3X SLX4IP PARP2
NRL DCAF11 CHST12 NUP133 HBQ1 ZNF302 FNTA ZBTB42 TYW1 WDPCP MDH1 ATP5F1B TCERG1 OGT CAMK2G POU4F1 ALKBH7 GCA TRAF2 RAB5C ZW10 SNAPC3 C10orf143 TCF12 KCTD9
CDCA2 SOWAHC SEPTIN10 EVI5L CNTROB BRWD1 AFF4 ALKBH2 PLOD2 AP2S1 ZNF236 YJU2 ANAPC5 FOXK2 MAD2L1 GPN3 FAM216A SPRED1 MCCC2 WDR19 PKIG HNRNPC ZDHHC5 KANSL1 MAF1
FLAD1 CARMIL1 CLPX H4C12 POGZ EXO5 ZNF527 RACGAP1 ZRANB3 R3HDM1 CHCHD6 SMARCC1 PRKACA AK2 TOM1L2 DRC3 H4C11 KLLN UGP2 WRAP53 TP53 PPP5D1P CALM3 TEPSIN NDUFAF8
CYC1 PTEN MAPKAPK5 HNRNPL KSR2 FUNDC2 COQ2 TOR1A SRSF7 TTBK2 TOM1 OSBPL11 HAPSTR1 CENPA SLC25A33 TIMM17A RBM27 PABPN1 WWOX PROSER3 LRP6 PRRC2B CHMP4A KHSRP ANKHD1-EIF4EBP3
ANKHD1 MOB3A IZUMO4 PANK2 KIAA0232 STIP1 NOP58 EP400 PPM1D GPR146 HMGB3 SPTY2D1 RFX1 ZNF829 ZNF568 H2AZ2 MCOLN1 KATNB1 FBN1 DHX16 ZNF335 NCDN KIAA0319L SNRPF SP1
NFATC2IP PA2G4 TSR1 SGSM2 MORF4L1 ZSWIM1 P4HB ZNF687 NOTCH2NLC RAB3A RHOC SLC66A1 AKR7A2 EIF2AK3 KDM3A PPP1R15A ZNF691 PRRT1 PPT2 HDGFL2 C14orf39 H2BC18 ZNF77 ORC4 MBD5
GTF2A1 CYP51A1 ZSWIM4 TUT4 RAD23A SPRYD3 REV3L RAD23B LINC02210-CRHR1 FUNDC1 ACVR2A HEXIM1 CAPN7 ZKSCAN5 CEP131 DCLRE1B AP4B1 MTRNR2L2 PHIP MSH5 HSPB6 TSLIG1 RBBP4 LARP1B CHFR
TMEM94 NOTCH2 ADNP2 PRTG KAT6B NOTCH2NLB SERBP1 AHCYL2 MEMO1 RPS26 TRIM24 RPS29 LRR1 SUPT16H ZNF654 CGGBP1 TBC1D17 AKT1S1 TOP2A MAGEA2B MAGEA2 ZNF444 H2BC4 H2AC6 CDKL3
BAZ1B MYH10 ANKRD17 HMGCS1 NUP214 BLVRB SRSF4 MAGEA6 TIMM22 GPR108 ABCB8 ANXA7 SLX1B SLX1A BOLA2B BOLA2 ORC2 DCAF8 ABHD2 NOTCH2NLA GINS4 PSPH CCT6A PRPF40B DCAF7
KAT7 ZNF518A PEX11B HACL1 BTD THOC6 HCFC1R1 MPND PRDM4 USPL1 HMGB1 PSMG2 CEP76 SYNGR2 NUCKS1 AP5Z1 MAGEA3 PSMD10 GATAD2A ATG4A FAAP24 CEP89 UBE2N TFIP11 GOLGA1
SLC25A19 SPTSSA AP1G1 TMEM102 CNOT1 KDM4B TUBB4B ESCO2 RBAK-RBAKDN RBAK CNOT3 LOC101927572 ALKBH6 MRPL52 SPAG7 CCDC28A ZFYVE21 XRCC3 RBL1 BCL7C ZNF548 BOLA2-SMG1P6 ZMYM2 MTRNR2L8 PGP
TLK2 RAB11B PKM NMT1 DCAKD CFAP53 ECSIT PRC1 SKA2 PRR11 DDX5 RBM42 EIF4A1 TLK1 PHF21A ZNF697 ENSA VPS29 RAD9B UBE2B SHKBP1 WARS2 DSTYK GALNT13 CHMP4B
SEC31A FGF11 RRBP1 G3BP1 MSMO1 DYNLT2 ERMARD METTL8 DCAF17 YBEY MCM3AP TFPT PRPF31 THAP9 ZBTB20 ABCF2 GOLPH3L TIMM10B ARFIP2 PDE6D COPS7B KDM5C CCNI TSACC CCT3
TTC3 PODNL1 PIGP DCAF15 ARFGAP1 SPG21 RFWD3 EEF1G MPV17L2 CTDP1 MEPCE GPR137 CYTH2 STT3A NEFH C19orf48P STAG1 PDCL3 GLRX5 TAF7 ZNF774 SNRPA ACTMAP SLC25A42 NAT10
